Ovarian_Wang06_23genes
Homo sapiens, GeneSigDB

Table 1. Genes specifically regulated by paclitaxel-activated JNK signaling pathway

Tissue: Ovarian
Study organism: Human
Platform: Custom cDNA Array
Source paper: PMID 16547493, Table11

Genes (20):
- FGFBP1 (fibroblast growth factor binding protein 1)
- MYEOV (myeloma overexpressed)
- AC073072.5
- TAGLN (transgelin)
- TERF1 (telomeric repeat binding factor 1)
- MT1F (metallothionein 1F)
- EMP1 (epithelial membrane protein 1)
- PLK2 (polo like kinase 2)
- ANXA3 (annexin A3)
- LAMA3 (laminin subunit alpha 3)
- H2BC21 (H2B clustered histone 21)
- TLE1 (TLE family member 1, transcriptional corepressor)
- CNR2 (cannabinoid receptor 2)
- FLOT1 (flotillin 1)
- NGRN (neugrin, neurite outgrowth associated)
- ICAM2 (intercellular adhesion molecule 2)
- PLOD2 (procollagen-lysine,2-oxoglutarate 5-dioxygenase 2)
- ABLIM1 (actin binding LIM protein 1)
- HOXA4 (homeobox A4)
- KRT14 (keratin 14)
